# TG(18:0/22:4(7Z,10Z,13Z,16Z)/18:3(9Z,12Z,15Z))

Organism: Homo sapiens
Source: Harmonizome dataset HMDB Metabolites of Enzymes
Set type: metabolite
Association: protein-metabolite associations by manual literature curation
Measurement: association by literature curation

Genes (34):
APOA1, APOA4, APOA5, APOB, APOC3, APOE, CD36, CEL, CES1, CETP, CPT1A, CPT1B, CPT2, DGAT1, DGAT2, LIPA, LIPC, LIPE, LIPF, LIPG, LPL, MGLL, MOGAT1, MOGAT2, MOGAT3,
MTTP, P4HB, PLB1, PNLIP, PNLIPRP1, PNLIPRP2, PNPLA3, PNPLA4, SLC27A1

Link: http://www.hmdb.ca/metabolites/HMDB45255
